GO term: L-sorbose catabolic process
Species: Candida albicans SC5314
Database: Gene Ontology annotations
Description: The chemical reactions and pathways resulting in the breakdown of L-sorbose, the L-enantiomer of the ketohexose xylo-2-hexulose.
Identifier: GO:0042850
Synonyms: L-sorbose breakdown; L-sorbose catabolism; L-sorbose degradation
Parent terms: is a hexose catabolic process
Aspect: biological process
Evidence codes: IDA direct assay; IGI genetic interaction; IMP mutant phenotype

Genes annotated directly (4):
- CSU52: acts upstream of or within, IMP PMID:34557282
- CSU57: acts upstream of or within, IGI with CGD:CAL0000190633 PMID:33179314
- PGA56 (Pga56p): acts upstream of or within, IGI with CGD:CAL0005253 PMID:16099828
- SOU1 (Sou1p): acts upstream of or within, IMP PMID:9560244; IDA PMID:16134116
